Organism: Caenorhabditis elegans
Source: Alliance of Genome Resources curated wild-type expression

Genes expressed here (5):
- ceh-37 (Homeobox domain-containing protein;Homeobox protein ceh-37): (Nematoda Life Stage, in situ reporter) PMID:26024448
- cnd-1 (Neurogenic differentiation factor 1): (Nematoda Life Stage, in situ reporter) PMID:18587405
- egl-18 (Putative transcription factor egl-18): (Nematoda Life Stage, in situ reporter) PMID:11532911
- elt-6 (Transcription factor elt-6): (Nematoda Life Stage, in situ reporter) PMID:11532911
- hlh-2 (Helix-loop-helix protein hlh-2): (Nematoda Life Stage, immunohistochemistry) PMID:9187144

Structure: ABalaaap
embryonic cell
Identifier: WBbt:0005982
Parent terms: is a embryonic cell
